Gene list: Stachybotrys chartarum
Species: Homo sapiens
Database: Enrichr library Rare Diseases AutoRIF Gene Lists
Set type: genes associated with a disease
Resource: https://amp.pharm.mssm.edu/geneshot/

Genes (45):
- KIT (KIT proto-oncogene, receptor tyrosine kinase)
- CAD (carbamoyl-phosphate synthetase 2, aspartate transcarbamylase, and dihydroorotase)
- IVL (involucrin)
- NOS2 (nitric oxide synthase 2)
- CCL4 (C-C motif chemokine ligand 4)
- MAL (mal, T cell differentiation protein (MAL blood group))
- TNF (tumor necrosis factor)
- RHO (rhodopsin)
- DUSP8 (dual specificity phosphatase 8)
- IL10 (interleukin 10)
- IL17C (interleukin 17C)
- COIL (coilin)
- BAX (BCL2 associated X, apoptosis regulator)
- ATM (ATM serine/threonine kinase)
- MIP (major intrinsic protein of lens fiber)
- CXCL2 (C-X-C motif chemokine ligand 2)
- CCR5 (C-C motif chemokine receptor 5)
- SPRED2 (sprouty related EVH1 domain containing 2)
- ICAM1 (intercellular adhesion molecule 1)
- SHC3 (SHC adaptor protein 3)
- MSN (moesin)
- CXCL5 (C-X-C motif chemokine ligand 5)
- RHOA (ras homolog family member A)
- VIP (vasoactive intestinal peptide)
- S100A4 (S100 calcium binding protein A4)
- PDF (peptide deformylase, mitochondrial)
- CCL3 (C-C motif chemokine ligand 3)
- TLR4 (toll like receptor 4)
- PAH (phenylalanine hydroxylase)
- TLR9 (toll like receptor 9)
- TANK (TRAF family member associated NFKB activator)
- ECD (ecdysoneless cell cycle regulator)
- CD4 (CD4 molecule)
- DUSP6 (dual specificity phosphatase 6)
- CASP3 (caspase 3)
- FAS (Fas cell surface death receptor)
- SST (somatostatin)
- ARNT (aryl hydrocarbon receptor nuclear translocator)
- CASP1 (caspase 1)
- IL18 (interleukin 18)
- HP (haptoglobin)
- TTL (tubulin tyrosine ligase)
- CCL2 (C-C motif chemokine ligand 2)
- MALT1 (MALT1 paracaspase)
- SERPINE1 (serpin family E member 1)
